pafah1b2
Homo sapiens, Harmonizome dataset GeneRIF Biological Term Annotations

platelet-activating factor acetylhydrolase 1b, catalytic subunit 2 (30kDa). Platelet-activating factor acetylhydrolase (PAFAH) inactivates platelet-activating factor (PAF) into acetate and LYSO-PAF. This gene encodes the beta subunit of PAFAH, the other subunits are alpha and gamma. Multiple alternatively spliced transcript variants have been described for this gene. [provided by RefSeq, Jan 2014] (NCBI Entrez Gene Database, 5049)

Set type: biological term
Association: gene-biological term associations from literature-supported statements describing functions of genes
Measurement: association by literature curation

Genes (4):
BCHE, PAFAH1B2, PAFAH1B3, VLDLR
